GOBP_REGULATORY_NCRNA_MEDIATED_HETEROCHROMATIN_FORMATION
Mus musculus, MSigDB 2026.2.Mm, GO biological process

regulatory ncRNA-mediated heterochromatin formation

Exact source: GO:0031048

Members (31):
- Spen (spen family transcription repressor)
- Hm629797 (cDNA sequence HM629797)
- Znfx1 (zinc finger, NFX1-type containing 1)
- Tdrd9 (tudor domain containing 9)
- Spin1 (spindlin 1)
- Eri2 (exoribonuclease 2)
- Hnrnpk (heterogeneous nuclear ribonucleoprotein K)
- Spocd1 (SPOC domain containing 1)
- Tdrd3 (tudor domain containing 3)
- Nrde2 (nrde-2 necessary for RNA interference, domain containing)
- Eri3 (exoribonuclease 3)
- Ezh2 (enhancer of zeste 2 polycomb repressive complex 2 subunit)
- Piwil4 (piwi-like RNA-mediated gene silencing 4)
- Hnrnpu (heterogeneous nuclear ribonucleoprotein U)
- Mov10l1 (Mov10 like RISC complex RNA helicase 1)
- Arb2a (ARB2 cotranscriptional regulator A)
- Piwil1 (piwi-like RNA-mediated gene silencing 1)
- Fkbp6 (FK506 binding protein 6)
- Piwil2 (piwi-like RNA-mediated gene silencing 2)
- Eri1 (exoribonuclease 1)
- Tex15 (testis expressed gene 15 meiosis and synapsis associated)
- Mael (maelstrom spermatogenic transposon silencer)
- Tdrd1 (tudor domain containing 1)
- Dnmt3l (DNA methyltransferase 3-like)
- Hotair (HOX transcript antisense RNA (non-protein coding))
- Tdrd12 (tudor domain containing 12)
- Tdrd5 (tudor domain containing 5)
- Gm52993 (predicted gene, 52993)
- Dnmt3a (DNA methyltransferase 3A)
- Ddx4 (DEAD box helicase 4)
- Dnmt3b (DNA methyltransferase 3B)
